Organism: Mus musculus
Source: CellMarker 2.0
Tissue: Adipose tissue
Condition: normal

Marker genes (1):
- Acta2 (actin alpha 2, smooth muscle, aorta): experiment (PMID 33054397)

Cell type: Smooth muscle cell, Adipose tissue
Cell Ontology: CL:0000192
Papers: KLF4 (Kruppel-Like Factor 4)-Dependent Perivascular Plasticity Contributes to Adipose Tissue inflammation. Arteriosclerosis, thrombosis, and vascular biology 2020 (PMID 33054397)
